# Glycogen Storage Disease IIIB

Organism: Homo sapiens
Source: Rat Genome Database disease ontology annotations
Evidence codes: IAGP association of genotype and phenotype

Genes annotated directly (1):
- AGL (amylo-alpha-1,6-glucosidase and 4-alpha-glucanotransferase): IAGP from ClinVar; IAGP PMID:8755644

Identifier: DOID:9004482
Synonyms: Glycogen Storage Disease, Type IIIb; GSD IIIB
Parent terms: is a glycogen storage disease III
